Set: regulation of protein binding
Species: Homo sapiens
Database: Harmonizome dataset GO Biological Process Annotations 2025
Description: Any process that modulates the frequency, rate or extent of protein binding. (Gene Ontology, GO_0043393)
Link: http://amigo.geneontology.org/amigo/term/GO:0043393
Set type: biological process
Association: gene-biological process associations from curated gene annotations
Measurement: association by literature curation

Genes (79):
B2M, AURKA, XIRP1, ZFPM1, RALB, KDM1A, RAN, DACT1, TMC8, BLK, PEX14, LRPAP1, STING1, DNAJB2, CFHR2, HDAC4, SYMPK, SLPI, MITD1, HDAC5, GOLGA2, CFHR1, IDE, TIAM1, IFIT1,
MAPK8, TERT, BAX, MARK2, CLDN5, TCF7L2, AKTIP, USP9X, CSNK1E, ADD2, RAPGEF2, ITGB1BP1, DRC4, CTNNBIP1, EPB41, EFHB, PSME3IP1, BMP4, BAMBI, CAMK1, GNL3L, SNAPIN, NES, CARD18, IFIT2,
HIPK2, NVL, RACK1, HFE, NMD3, LRRK2, USP33, DDX11, PDZD2, ADD1, STYX, TAF1, RPL11, VTN, GSK3B, LDLRAP1, BTBD1, CARD16, TRIM21, TRIB3, ROCK1, DTX3L, TLE5, PRMT7, CFHR5,
GTF2F1, FLOT1, MARK3, DKK1
